ZNF610 (zinc finger protein 610)
Homo sapiens, ChEA3 tissue library, retina

Content: genes co-expressed with the factor in samples of this tissue

Co-expressed genes (300):
ZFP30 ZNF551 ZC4H2 XKR7 ZNF548 ZNF160 ST8SIA2 AC074141.3 NUDT10 ZNF681 ZNF45 ZNF74 ZNF223 ZNF134 INTS6L ZNF677 FAM217B ABI2 CTD-2561J22.3 DPY19L3 ZNF682 ZNF83 CTPS2 RAB9B ZNF226
ZNF781 ZIK1 ZNF566 ZNF415 HSDL1 IPO5P1 RP11-722G7.1 SOCS7 ZNF154 ZNF8 ZSCAN2 KLHL7 ZNF776 PIGA CXCL13 KCNH8 CH17-5A7.1 YPEL1 RP11-419C5.2 ZNF43 ZNF627 ZNF420 ZNF302 ZMAT1 ZNF614
ZNF711 ZNF256 ZNF253 ZNF75D ZIC3 ARK2C GPR173 C21orf91 ZNF260 MBTD1 RIBC2 MIS12 ZNF329 FAM227A TBX21 ZFP90 TTC3 RPAIN ZNF211 RP5-981L23.2 RTL5 ZNF606 SULT1C4 PAXBP1 ZNF737
SS18L1 ZNF417 NPIPA5 ZFP28 ZFP82 NREP CARD8 ZNF841 ARMCX4 ZNF266 C17orf75 ZNF334 NINL ZNF20 C20orf96 GRK3 ZNF397 ZNF738 TARS3 INSM1 ZNF17 CTD-2542C24.14 NUDT21 ZNF708 EPC1
ZNF491 BMS1P1 WSB1 TMEM170A ZNF501 NUDT11 CECR2 ZNF418 ZNF550 CBFA2T2 GOLGA6L9 ZNF761 ZNF763 RABL2A TMEM121B RBMX PNN ZNF177 RAB2B TCP10L3 ZNF528 DACH2 MSL1 ZNF558 ZNF649
RABL2B IQCN ZNF559 ZNF285 RP11-496H1.1 ZNF431 CBLN2 CA14 TEKT3 CASC3 SMIM17 DAB1 ZNF607 DCTN4 DDX17 TMEM191C RRN3P1 ZNF830 KIRREL2 DAAM1 LRRC74BNL TRAPPC13P1 CHRNB4 CEP76 AC006116.22
CTD-2583A14.1 DCAF5 HNRNPA1L3 CTD-2554C21.2 DET1 GSTA4 SPIN3 ZNF532 OSGEP OLIG2 ZNF461 SETD4 RP11-167N4.5 POLI VANGL2 ZNF586 PCDH19 NEXMIF AS3MT ZNF709 ZNF529 TMSB15B CEP95 EPX LUC7L3
HMG20A ZCCHC18 ZNF587 RSPH14 OGG1 ZNF22 CER1 SRRM4 VEZF1 ULK2 GRM2 WDR19 MTCO2P27 SRCIN1 RP11-166B2.1 RP4-669P10.19 TTLL9 ZNF439 ZNF140 WDR72 DNMT3B GPC2 GDPD1 ATAT1 SEZ6L
KIAA0408 FNBP1L RBM41 SLC7A3 CLK1 H3-3A VN1R108P RP11-242D8.2 TGIF2 GPRASP3 RP11-159D12.5 RIMKLB CHKB ZNF419 FBXO11 HMGN1 POGZ GTF2IP4 CD24 SEMA6D ADNP ELP2 SLC6A19 MEX3A DLG3
SRSF6 ZNF337 ZNF146 GOLGA6L4 HNRNPA3 PAFAH1B1 RAB28P5 ZKSCAN5 MMD DCAF7 RP11-43F13.1 KDM3A RP11-437B10.1 ITIH2 GTF2IP1 CDH20 ZNF404 ZKSCAN2 NCAN RBM39 ZNF440 PARP6 FAM133B NCOR1P1 RAD52
SCML2P2 IKZF4 NOVA2 TCEAL7 SRSF5 ZKSCAN7 RNPC3 ZSWIM5 DCX PCDH11X PIAS1 BRD7 CENPVL1 RP11-141O19.1 TM2D3 SECISBP2 TRO PHC1 NDUFAF5 MAML3 GPR139 SMARCE1 ZNRF1 ZNF227 ZNF507
NXF4 ZC3H12B RP11-266L9.6 SPCS2 LRRC37B VASH2 DACH1 TMEM260 ABCA5 FAM133A VN1R87P SLC25A36 ZNF157 MFAP3 UBXN7 ADAMTS18 LMBR1L DNALI1 ZNF616 USP28 RFPL3S MYEF2 RP11-255H23.2 CH17-258A22.4 PAK5
